2',3'-cyclic-nucleotide 3'-phosphodiesterase activity
Canis lupus familiaris, Gene Ontology annotations

Catalysis of the reaction: nucleoside 2',3'-cyclic phosphate + H2O = nucleoside 2'-phosphate.

Identifier: GO:0004113
Synonyms: 2',3'-cyclic nucleotide 3'-phosphodiesterase activity
Parent terms: is a cyclic-nucleotide phosphodiesterase activity
Aspect: molecular function
Evidence codes: IEA electronic annotation

Genes annotated directly (1):
- CNP (2',3'-cyclic nucleotide 3' phosphodiesterase): enables, IEA
